Organism: Mus musculus
Source: miEAA, miRBase Seed family mature

microRNAs (1):
- mmu-miR-7020-5p

microRNA set: GGGAUGG
